# regulation of oxidative phosphorylation

Organism: Canis lupus familiaris
Source: Gene Ontology annotations
Aspect: biological process
Evidence codes: IEA electronic annotation

Any process that modulates the frequency, rate or extent of the chemical reactions and pathways resulting in the phosphorylation of ADP to ATP that accompanies the oxidation of a metabolite through the operation of the respiratory chain. Oxidation of compounds establishes a proton gradient across the membrane, providing the energy for ATP synthesis.

Genes annotated directly: involved in, IEA (13):
SLC25A33, TEFM, COX7A2, PINK1, MACROH2A1, COX7A2L, LOC119863903, ABCD1, SHMT2, A0A8I3NPM4, A0A8I3PDM7, COX7A1, A0A8I3MLJ4

Further genes annotated to more specific terms (8):
- ACTN3 (actinin alpha 3)
- COXFA4L2 (cytochrome c oxidase hypoxia associated subunit FA4L2)
- ETFRF1 (electron transfer flavoprotein regulatory factor 1)
- MLXIPL (MLX interacting protein like)
- NUPR1 (nuclear protein 1, transcriptional regulator)
- PPIF (peptidylprolyl isomerase F)
- SIRT3 (sirtuin 3)
- VCP (valosin containing protein)

Identifier: GO:0002082
Synonyms: OXPHOS
Parent terms: is a regulation of aerobic respiration
Regulates: regulates oxidative phosphorylation
Child terms with annotated genes: negative regulation of oxidative phosphorylation (5); positive regulation of oxidative phosphorylation (3)
